# Anthocyanin

Organism: Mus musculus
Source: miEAA, SM2miR mature

microRNAs (16):
mmu-let-7b-3p, mmu-let-7f-1-3p, mmu-miR-190a-5p, mmu-miR-1a-3p, mmu-miR-291b-5p, mmu-miR-298-5p, mmu-miR-29a-5p, mmu-miR-30b-3p, mmu-miR-30c-1-3p, mmu-miR-335-5p, mmu-miR-374b-3p, mmu-miR-429-3p, mmu-miR-466c-5p, mmu-miR-486a-5p, mmu-miR-532-5p, mmu-miR-7b-5p
